# negative regulation of secretion

Organism: Mus musculus
Source: miEAA, miRPathDB GO Biological process mature

microRNAs (11):
- mmu-miR-151-3p
- mmu-miR-1905
- mmu-miR-1936
- mmu-miR-1a-3p
- mmu-miR-206-3p
- mmu-miR-34b-3p
- mmu-miR-378b
- mmu-miR-463-3p
- mmu-miR-484
- mmu-miR-490-3p
- mmu-miR-501-5p
